Phenotype: resistance to chemicals: increased (FK506)
Species: Candida albicans SC5314
Database: Candida Genome Database phenotype annotations
Parent terms: is a resistance to chemicals: increased

Genes whose perturbation gives this phenotype (1):
- CNB1 (calcineurin regulatory subunit B): gain of function, heterozygous diploid, classical genetics, resistance is dominant PMID:11847103
